Gene set: BIOCARTA_IL2RB_PATHWAY
Species: Mus musculus
Database: MSigDB 2026.2.Mm, BioCarta pathways
Description: IL-2 Receptor Beta Chain in T cell Activation. The IL-2 receptor is a key component of immune signaling and is required for the activation, proliferation, and survival of T cells. This receptor is composed of three polypeptide chains, the alpha, beta and gamma chains. The IL-2 receptor gamma chain is a common component for several other cytokine receptors, including IL-4, IL-7, IL-9 and IL-15. The IL-2 receptor beta chain is essential for IL-2 signaling and is also a component of the IL-15 receptor complex. The polypeptides of the IL-2 receptor do not themselves have intrinsic catalytic activity, but interact with cytoplasmic signaling proteins to transduce signals. br>Different regions of the cytoplasmic domain of the IL-2 receptor beta chain interact and couple with distinct signaling pathways and cellular responses. JAK1 associates with the beta chain, and JAK3 with the gamma chain. Binding of IL-2 induces heterodimerization of receptor subunits, and activation of JAK kinase activity. Tyrosine residues in the beta chain cytoplasmic domain are phosphorylated during activation, recruiting other factors to the phosphorylated tyrosine residues through src homology 2 (SH2) domains. The adaptor protein Shc binds to phosphorylated tyrosine 338 of the beta chain. When bound, Shc is phosphorylated and couples through Grb2 and Sos-1 to activate Ras and stimulate T cell proliferation. Another key proliferative pathway activated by IL-2 is phosphorylation of STAT-5 by JAK kinases. STAT-5 is recruited to IL-2 beta phosphorylated tyrosines at multiple positions, including Y338, Y392 and Y510. Once phosphorylated, STAT-5 enters the nucleus to regulate the transcription of several genes, some proliferative such as cyclin genes and others that are involved in T cell immune function such as cytokine genes. The suppressors of cytokine activation, SOCS-3 and SOCS-1, oppose phosphorylation and activation of STAT-5 and JAK1 caused by IL-2. PI3 kinase is another protein recruited to IL-2 receptor beta chain tyrosines when phosphorylated. Activation of PI3 Kinase also contributes to the proliferative activity of IL-2 in T cells. The role of other tyrosines in the IL-2 receptor beta chain, Y355, Y358 and Y361, is not yet clear, but may be involved in signaling by the protein kinase p56lck. In addition to stimulating T cell activation and proliferation, IL-2 activation blocks T cell apoptosis through multiple pathways. Among the genes activated by STAT-5 are BCL-xL, an inhibitor of apoptosis, and fas-ligand, an activator of apoptosis in cells expressed the fas receptor. PI3 kinase also contributes to anti-apoptotic activity of IL-2 through AKT activation. T cell responses to IL-2 must be coordinated in part in the complex protein-protein interactions with the IL-2 receptor beta chain.

Members (36):
Akt1, Bad, Bcl2, Cbl, Cflar, Crkl, E2f1, Fas, Fasl, Fos, Grb2, Hras, Ikzf3, Il2ra, Il2rb, Il2rg, Irs1, Jak1, Jak3, Mapk1, Mapk3, Myc, Nmi, Pik3ca, Pik3cg,
Pik3r1, Ptpn6, Raf1, Rps6kb1, Shc1, Socs1, Socs3, Sos1, Stat5a, Stat5b, Syk
